Hypercholesterolemia due to cholesterol 7alpha-hydroxylase deficiency
Homo sapiens, Orphanet rare diseases and associated genes

A rare sterol metabolism disorder characterized by increased LDL cholesterol serum levels (which are resistant to treatment with 3-hydroxy-3-methylglutaryl-coenzyme A reductase inhibitors), hypertriglyceridemia, and decreased rate of bile acid excretion, resulting from cholesterol 7alpha-hydroxylase deficiency. Premature gallstone disease and/or premature coronary and peripheral vascular disease are frequently associated.

Identifier: ORPHA:209902
Parent terms: is a Disorder of bile acid synthesis; is a Rare hypercholesterolemia

Associated genes (1):
- CYP7A1 (cytochrome P450 family 7 subfamily A member 1): disease-causing germline mutation(s), PMID:12093894
